Organism: Homo sapiens
Source: PTMsigDB
Category: kinase substrate sites curated by PhosphoSitePlus

Substrates and sites (7):
- BBC3 (BCL2 binding component 3): Y172; Y58; Y152
- CDK1 (cyclin dependent kinase 1): Y15
- CTNNB1 (catenin beta 1): Y654
- DOCK7 (dedicator of cytokinesis 7): Y1257
- ERBB2 (erb-b2 receptor tyrosine kinase 2): Y1222; Y1023; Y877; Y1112; Y1221; Y1248; Y1139; Y1196
- LDHA (lactate dehydrogenase A): Y10
- PLXNB1 (plexin B1): Y1708; Y1732

Kinase: HER2/ERBB2
